# nutlin-3B

Organism: Homo sapiens
Source: DSigDB
Evidence: text mining of abstracts

Genes named with it (27):
- ABCA1 (ATP binding cassette subfamily A member 1): PMID 21993556, 23450231, 20215498, 23314357, 24366007, 22260869
- ATM (ATM serine/threonine kinase): PMID 22660439, 23015717, 21765463, 22705848, 22705848, 21338495
- AURKB (aurora kinase B): PMID 19946262, 24007918, 21868571, 22044530, 22622028
- BAX (BCL2 associated X, apoptosis regulator): PMID 23630318, 21075910, 21498692, 21394100, 24240203, 21109480
- BBC3 (BCL2 binding component 3): PMID 20530418, 21643018, 20331637, 21075910, 23165210, 21394100
- BCL2 (BCL2 apoptosis regulator): PMID 22402281, 21210687, 21796156, 21897876, 21761401, 24867259
- BCL2L1 (BCL2 like 1): PMID 21394100, 21345989, 24190574, 20094798, 20812030
- CASP3 (caspase 3): PMID 21334198, 21643018, 21186985, 21186985, 22989009, 21394100
- CASP9 (caspase 9): PMID 21186985, 21394100, 24190574, 20850924, 21261729
- CBLL2 (Cbl proto-oncogene like 2): PMID 21785463, 20235143, 20371712, 22297670, 20080757, 23213260
- CDKN2A (cyclin dependent kinase inhibitor 2A): PMID 23752197, 21993556, 21993556, 23580573, 21986948, 23187803
- CDT1 (chromatin licensing and DNA replication factor 1): PMID 24270847, 22374325, 22402281, 21391906, 23458617, 23897459
- H2AX (H2A.X variant histone): PMID 20803550, 22705848, 22622028, 21338495, 19788889
- MAPK3 (mitogen-activated protein kinase 3): PMID 21106726, 24867259, 20406950, 23314357, 24366007
- MCL1 (MCL1 apoptosis regulator, BCL2 family member): PMID 19946262, 20716767, 21159614, 22689683, 20850924
- MYCN (MYCN proto-oncogene, bHLH transcription factor): PMID 21173028, 23152863, 20424123, 23091802, 21986948, 21725357
- NSG1 (neuronal vesicle trafficking associated 1): PMID 20639499, 21863032, 21606339, 20803550, 21334198, 23630318
- PARP2 (poly(ADP-ribose) polymerase 2): PMID 23261524, 23165210, 21419099, 22989009, 24136147
- RBP3 (retinol binding protein 3): PMID 23054209, 22733537, 21367750, 20812030, 21261729
- RITA1 (RBPJ interacting and tubulin associated 1): PMID 22166212, 22476102, 22158418, 23523610, 22662219, 24345738
- SETD2 (SET domain containing 2, histone lysine methyltransferase): PMID 22847439, 21765463, 21773947, 21484514, 21868571
- TNFRSF10B (TNF receptor superfamily member 10b): PMID 23670273, 23670273, 23187459, 21159614, 22738917, 24136147
- TNFSF10 (TNF superfamily member 10): PMID 21391907, 23187459, 21159614, 22738917, 24136147, 24136147
- TP53 (tumor protein p53): PMID 24270847, 21732354, 22374325, 21391906, 23094022, 23478020
- TP73 (tumor protein p73): PMID 20305378, 22964633, 20174822, 24884809, 21394100, 20422343
- TSC1 (TSC complex subunit 1): PMID 23470540, 20606252, 22733537, 21643018, 22355404, 21075910
- WLS (Wnt ligand secretion mediator): PMID 24659749, 21515735, 20140020, 22937789, 20056466, 22807444
